# calcium-dependent protein serine/threonine kinase activity

Organism: Saccharomyces cerevisiae S288C
Source: Gene Ontology annotations
Aspect: molecular function
Evidence codes: IBA biological aspect of ancestor

Calcium-dependent catalysis of the reactions: ATP + a protein serine = ADP + protein serine phosphate; and ATP + a protein threonine = ADP + protein threonine phosphate.

Genes annotated directly (1):
- NNK1 (protein kinase NNK1): enables, IBA

Identifier: GO:0009931
Parent terms: is a protein serine/threonine kinase activity
